age related macular degeneration 6
Danio rerio, Alliance of Genome Resources disease annotations

An age related macular degeneration conferred by heterozygous mutation in the RAXL1 gene on chromosome 19p13.

Identifier: DOID:0110018
Synonyms: ARMD6
Parent terms: is a age related macular degeneration
Evidence codes: IEA electronic annotation

Associated genes (2):
- rx1 (retinal homeobox gene 1): implicated via orthology, IEA based on RAX2 (Hsa)
- rx2 (retinal homeobox gene 2): implicated via orthology, IEA based on RAX2 (Hsa)
